# familial periodic paralysis

Organism: Rattus norvegicus
Source: Alliance of Genome Resources disease annotations
Evidence codes: IEA electronic annotation

A metal metabolism disorder that is characterized by episodes of muscle paralysis in which the affected muscles become flaccid and the deep tendon reflexes disappear. Between the episodes the affected muscles usually work normally, and that are caused by mutations in genes involved in the sodium and calcium channels in nerve cells.

Associated genes (1):
- Kcnj2 (potassium inwardly-rectifying channel, subfamily J, member 2): implicated via orthology, IEA based on KCNJ2 (Hsa)

Further genes annotated to more specific terms (7):
- Cacna1s (calcium voltage-gated channel subunit alpha1 S)
- Kcne3 (potassium voltage-gated channel subfamily E regulatory subunit 3)
- Scn4a (sodium voltage-gated channel alpha subunit 4)
- Scnn1a (sodium channel epithelial 1 subunit alpha)
- Scnn1b (sodium channel epithelial 1 subunit beta)
- Scnn1g (sodium channel epithelial 1 subunit gamma)
- Tubb1 (tubulin, beta 1 class VI)

Identifier: DOID:1029
Synonyms: familial periodic paralyses; normokalemic periodic paralyses; normokalemic periodic paralysis
Parent terms: is a muscular disease; is a metal metabolism disorder
Child terms with annotated genes: hyperkalemic periodic paralysis (1); hypokalemic periodic paralysis (7)
